Gene list: dUMP
Species: Homo sapiens
Database: Harmonizome dataset HMDB Metabolites of Enzymes
Description: A pyrimidine 2'-deoxyribonucleoside 5'-monophosphate having uracil as the nucleobase. (Chemical Entities of Biological Interest Ontology, CHEBI_17622)
Link: http://www.hmdb.ca/metabolites/HMDB01409
Set type: metabolite
Association: protein-metabolite associations by manual literature curation
Measurement: association by literature curation

Genes (7):
- DCTD (dCMP deaminase)
- DTYMK (deoxythymidylate kinase)
- DUT (deoxyuridine triphosphatase)
- ITPA (inosine triphosphatase)
- TK1 (thymidine kinase 1)
- TK2 (thymidine kinase 2)
- TYMS (thymidylate synthetase)
